microRNA set: negative regulation of cardiac muscle cell myoblast differentiation (GO:2000691)
Species: Homo sapiens
Database: miEAA, GO Annotations indirect mature

microRNAs (77):
- hsa-miR-6086
- hsa-miR-3127-3p
- hsa-miR-6499-3p
- hsa-miR-377-5p
- hsa-miR-6780a-5p
- hsa-miR-450a-1-3p
- hsa-miR-6514-3p
- hsa-miR-6831-3p
- hsa-miR-4728-5p
- hsa-miR-6780b-3p
- hsa-miR-147a
- hsa-miR-24-3p
- hsa-miR-4654
- hsa-miR-4325
- hsa-miR-192-5p
- hsa-miR-30c-2-3p
- hsa-miR-581
- hsa-miR-7106-5p
- hsa-miR-1273h-5p
- hsa-miR-1247-3p
- hsa-miR-17-5p
- hsa-miR-3612
- hsa-miR-340-5p
- hsa-miR-203b-3p
- hsa-miR-4769-5p
- hsa-miR-6799-5p
- hsa-miR-650
- hsa-miR-149-3p
- hsa-miR-6511a-5p
- hsa-miR-6785-5p
- hsa-miR-455-3p
- hsa-miR-6847-3p
- hsa-miR-6779-5p
- hsa-miR-4799-5p
- hsa-miR-6818-5p
- hsa-miR-92b-5p
- hsa-miR-6771-3p
- hsa-miR-4668-3p
- hsa-miR-6516-5p
- hsa-miR-6810-3p
- hsa-miR-4793-3p
- hsa-miR-488-5p
- hsa-miR-215-5p
- hsa-miR-644a
- hsa-miR-2467-3p
- hsa-miR-665
- hsa-miR-4284
- hsa-miR-6883-5p
- hsa-miR-5693
- hsa-miR-1910-3p
- hsa-miR-551b-5p
- hsa-miR-3913-5p
- hsa-miR-4648
- hsa-miR-6811-3p
- hsa-miR-4257
- hsa-miR-887-5p
- hsa-miR-3689c
- hsa-miR-6756-3p
- hsa-miR-3689b-3p
- hsa-miR-331-3p
- hsa-miR-1827
- hsa-miR-214-5p
- hsa-miR-6732-3p
- hsa-miR-2355-5p
- hsa-miR-3911
- hsa-miR-6788-5p
- hsa-miR-1233-5p
- hsa-miR-6778-5p
- hsa-miR-5186
- hsa-miR-6513-5p
- hsa-miR-4732-3p
- hsa-miR-4704-3p
- hsa-miR-6801-3p
- hsa-miR-3122
- hsa-miR-30b-3p
- hsa-miR-30c-1-3p
- hsa-miR-3689a-3p
